Relations of Homo sapiens SLC7A8 in curated interaction databases, through Pathway Commons

SLC7A8 interacts with ABHD16A (IntAct/BioGRID) [PMID 32296183]; AGPAT4 (IntAct/BioGRID) [PMID 32296183]; AQP6 (IntAct/BioGRID) [PMID 32296183]; COMT (IntAct/BioGRID) [PMID 32296183]; DERL1 (IntAct/BioGRID) [PMID 32296183]; ERN1 (IntAct) [PMID 32814053]; FADS1 (BioGRID) [PMID 33961781]; FGFR3 (IntAct) [PMID 32814053]; FITM2 (BioGRID) [PMID 33961781]; FKBP1A (IntAct) [PMID 32814053]; FLVCR1 (BioGRID) [PMID 33961781]; FXYD6 (BioGRID) [PMID 32296183]; GPR89A (BioGRID) [PMID 33961781]; GPR89B (BioGRID) [PMID 33961781]; GSN (IntAct) [PMID 32814053]; HSPA2 (IntAct) [PMID 32814053]; HSPA5 (IntAct) [PMID 32814053]; ICAM1 (HPRD) [PMID 12716892]; MFF (IntAct/BioGRID) [PMID 32296183]; MFSD3 (IntAct/BioGRID) [PMID 32296183]; NDUFA3 (IntAct/BioGRID) [PMID 32296183]; NINJ2 (IntAct/BioGRID) [PMID 32296183]; PXMP2 (BioGRID) [PMID 33961781]; REEP4 (IntAct/BioGRID) [PMID 32296183]; SIGLEC5 (IntAct/BioGRID) [PMID 32296183].
SLC7A8 interacts with SLC25A46 (IntAct/BioGRID) [PMID 32296183]; SLC30A2 (IntAct/BioGRID) [PMID 32296183]; SLC3A1 (BioGRID/HPRD) [PMID 10574970]; SLC3A2 (IntAct/BioGRID/HPRD) [PMID 11311135, 12716892, 32296183, 33961781]; SMPD2 (IntAct/BioGRID) [PMID 32296183]; SNORC (IntAct/BioGRID) [PMID 32296183]; SYCE1L (BioGRID) [PMID 32296183]; SYNJ2BP (IntAct/BioGRID) [PMID 32296183]; TMEM14B (IntAct/BioGRID) [PMID 32296183]; TMEM208 (IntAct/BioGRID) [PMID 32296183]; TMEM60 (IntAct/BioGRID) [PMID 32296183]; TMEM65 (IntAct/BioGRID) [PMID 32296183]; YIPF1 (IntAct/BioGRID) [PMID 32296183]; YIPF6 (IntAct/BioGRID) [PMID 32296183].
SLC7A8 is in a complex with ITGB1 (CORUM) [PMID 11507094]; SLC3A2 (IntAct/CORUM) [PMID 11507094, 14681455, 33758168, 36310334].